# adult oenocyte

Organism: Drosophila melanogaster
Source: Alliance of Genome Resources curated wild-type expression

Large, acidophilic cell found in rows under the epidermis of each abdominal segment. Two dorsal rows run from the heart tube to the spiracle, close to the posterior boundary of the segment. A single, or sometimes split, transverse row is found under each sternite.

Genes expressed here (22):
- Appl (beta amyloid protein precursor-like): (adult stage, in situ reporter) PMID:18809674
- Clk (Clock): (adult stage, RT-PCR) PMID:18789691
- Cyt-b5 (Cytochrome b5): (adult stage, in situ reporter) PMID:8725239
- Desat1 (Desaturase 1): (adult stage, RT-PCR) PMID:19829381; (adult stage, RT-PCR) PMID:18789691; 1 more
- dsx (doublesex): (adult stage, in situ reporter) PMID:20305646; (adult stage, in situ reporter) PMID:20454565; 1 more
- EcR (Ecdysone receptor): (adult stage, immunohistochemistry) PMID:21507325
- esg (escargot): (adult stage, in situ reporter) PMID:8725239
- Fad2 (Fad2): (adult stage, RNA in situ) PMID:19652700
- FASN2 (Fatty acid synthase 2): (adult stage, RNA in situ) PMID:24526311
- FASN3 (Fatty acid synthase 3): (adult stage, RNA in situ) PMID:24526311
- Gr28b (Gustatory receptor 28b): (adult stage, in situ reporter) PMID:18067151
- Gr8a (Gustatory receptor 8a): (adult stage, in situ reporter) PMID:36691619
- Hnf4 (Hepatocyte nuclear factor 4): (adult stage, immunohistochemistry) PMID:30554999
- insc (inscuteable): (adult stage, in situ reporter) PMID:9171057
- per (period): (adult stage, RT-PCR) PMID:18789691
- PGRP-LB (Peptidoglycan recognition protein LB): (adult stage, in situ reporter) PMID:29398649
- SREBP (Sterol regulatory element binding protein): (adult stage, in situ reporter) PMID:16753579
- tim (timeless): (adult stage, RT-PCR) PMID:18789691
- Toll-6 (Toll-6): (adult stage, in situ reporter) PMID:18809674
- TyrR (Tyramine receptor): (adult stage, in situ reporter) PMID:25743690
- vkg (viking): (adult stage, in situ reporter) PMID:8725239
- vvl (ventral veins lacking): (adult stage, immunohistochemistry) PMID:20457811

Identifier: FBbt:00003185
Parent terms: is a oenocyte; part of adult oenocyte band
